Organism: Homo sapiens
Source: DSigDB
Evidence: Therapeutic Target Database

Inhibitor (10):
CDK9 PYGM CDK2 CDK4 CDK5 EGFR CDK8 CDK6 CDK1 CDK7

Drug s (1):
CDK2

Compound: Flavopiridol hydrochloride
